restrictive dermopathy 1
Xenopus tropicalis, Alliance of Genome Resources disease annotations

A restrictive dermopathy that has material basis in homozygous or compound heterozygous mutation in the ZMPSTE24 gene on chromosome 1p34.

Identifier: DOID:0070369
Synonyms: lethal restrictive dermopathy 1; RSDM1
Parent terms: is a autosomal recessive disease; is a restrictive dermopathy
Evidence codes: IEA electronic annotation

Associated genes (1):
- zmpste24 (zinc metallopeptidase STE24): implicated via orthology, IEA based on ZMPSTE24 (Hsa)
